# GTPase inhibitor activity

Organism: Macaca mulatta
Source: Gene Ontology annotations
Aspect: molecular function
Evidence codes: IBA biological aspect of ancestor; IEA electronic annotation

Stops, prevents or reduces the activity of any enzyme that catalyzes the hydrolysis of GTP to GDP and orthophosphate.

Genes annotated directly (1):
- RTKN (rhotekin): enables, IEA; IBA

Genes annotated directly: enables, IEA (5):
- DGKI (diacylglycerol kinase iota)
- PDE6D (phosphodiesterase 6D)
- IQGAP1 (IQ motif containing GTPase activating protein 1)
- SLIT2 (slit guidance ligand 2)
- IQGAP2 (IQ motif containing GTPase activating protein 2)

Identifier: GO:0005095
Parent terms: is a enzyme inhibitor activity; is a GTPase regulator activity
